Inositol 1,4,5-Trisphosphate
Homo sapiens, Harmonizome dataset CTD Gene-Chemical Interactions

Link: http://ctdbase.org/detail.go?type=chem&acc=D015544
Set type: chemical
Association: gene-chemical associations by manual literature curation
Measurement: association by literature curation

Genes (16):
- CASR (calcium sensing receptor)
- CHRM1 (cholinergic receptor muscarinic 1)
- NPY1R (neuropeptide Y receptor Y1)
- ADRA1D (adrenoceptor alpha 1D)
- CHRM2 (cholinergic receptor muscarinic 2)
- MYC (MYC proto-oncogene, bHLH transcription factor)
- INPP5A (inositol polyphosphate-5-phosphatase A)
- ADRA1A (adrenoceptor alpha 1A)
- NFATC3 (nuclear factor of activated T cells 3)
- HTR2B (5-hydroxytryptamine receptor 2B)
- ADRA1B (adrenoceptor alpha 1B)
- FOS (Fos proto-oncogene, AP-1 transcription factor subunit)
- NPY2R (neuropeptide Y receptor Y2)
- EDN1 (endothelin 1)
- TNFSF4 (TNF superfamily member 4)
- GATA4 (GATA binding protein 4)
